Organism: Homo sapiens
Source: Probes & Drugs

Targets (16):
- HPGD (15-hydroxyprostaglandin dehydrogenase): biochemical pActivity 4.5
- GRIN3A (glutamate ionotropic receptor NMDA type subunit 3A): biochemical pActivity 6.4
- CHRM1 (cholinergic receptor muscarinic 1): biochemical pActivity 4.8
- GRIN2D (glutamate ionotropic receptor NMDA type subunit 2D): biochemical pActivity 6.4
- KDM4E (lysine demethylase 4E): biochemical pActivity 4.4
- GRIN2A (glutamate ionotropic receptor NMDA type subunit 2A): biochemical pActivity 6.4
- MEN1 (menin 1): biochemical pActivity 4.68
- KMT2A (lysine methyltransferase 2A): biochemical pActivity 4.68
- GRIN2C (glutamate ionotropic receptor NMDA type subunit 2C): biochemical pActivity 6.4
- LMNA (lamin A/C): biochemical pActivity 8.74
- MAPK1 (mitogen-activated protein kinase 1): biochemical pActivity 7.4
- GRIN2B (glutamate ionotropic receptor NMDA type subunit 2B): biochemical pActivity 6.4
- BLM (BLM RecQ like helicase): biochemical pActivity 7.75
- GRIN1 (glutamate ionotropic receptor NMDA type subunit 1): biochemical pActivity 6.4
- GRIN3B (glutamate ionotropic receptor NMDA type subunit 3B): biochemical pActivity 6.4
- LEF: biochemical pActivity 4.9

Compound: PD022025
